Organism: Drosophila melanogaster
Source: TFLink, small- and large-scale evidence

Targets (1):
sima

Transcription factor: Dmel\CG12768 (uncharacterized protein)
